Organism: Mus musculus
Source: Gene Ontology annotations
Aspect: molecular function
Evidence codes: IDA direct assay

Genes annotated directly (1):
- Nkx3-1 (NK3 homeobox 1): enables, IDA (has input Srf) PMID:18296735

GO term: MADS box domain binding
Binding to a MADS box domain, a protein domain that encodes the DNA-binding MADS domain. The MADS domain binds to DNA sequences of high similarity to the motif CC[A/T]6GG termed the CArG-box. MADS-domain proteins are generally transcription factors. The length of the MADS-box is in the range of 168 to 180 base pairs.
Identifier: GO:0097162
Parent terms: is a protein domain specific binding
